Lung v1-L1-CD16+ Monocyte
Homo sapiens, Enrichr library Azimuth 2023

Set type: marker genes of a cell type
Resource: https://azimuth.hubmapconsortium.org/

Genes (9):
SAT1, AIF1, RPS19, IFITM2, LILRB2, FCN1, FCGR3A, COTL1, RHOC
